Organism: Homo sapiens
Source: Gene Ontology annotations
Aspect: molecular function
Evidence codes: IEA electronic annotation

Genes annotated directly (1):
- HSP90AA1 (heat shock protein 90 alpha family class A member 1): enables, IEA

GO term: dATP binding
Binding to dATP, deoxyadenosine triphosphate.
Identifier: GO:0032564
Parent terms: is a adenyl deoxyribonucleotide binding; is a anion binding
